Organism: Homo sapiens
Source: miEAA, GO Annotations indirect mature

microRNAs (532):
hsa-miR-335-5p, hsa-miR-6792-3p, hsa-miR-3679-3p, hsa-miR-940, hsa-miR-5590-3p, hsa-miR-5698, hsa-miR-3614-5p, hsa-miR-342-3p, hsa-miR-421, hsa-miR-6515-3p, hsa-miR-642a-5p, hsa-miR-449b-5p, hsa-miR-300, hsa-miR-658, hsa-miR-6892-3p, hsa-miR-4755-3p, hsa-miR-6818-5p, hsa-miR-675-3p, hsa-miR-520e-3p, hsa-miR-26b-5p, hsa-miR-6501-5p, hsa-miR-4726-5p, hsa-miR-7850-5p, hsa-miR-3667-3p, hsa-miR-526b-3p,
hsa-miR-10b-3p, hsa-miR-5195-3p, hsa-miR-4676-3p, hsa-miR-8075, hsa-miR-4284, hsa-miR-567, hsa-miR-4277, hsa-miR-1277-5p, hsa-miR-3920, hsa-miR-377-3p, hsa-miR-605-3p, hsa-miR-34c-5p, hsa-miR-519c-3p, hsa-miR-22-5p, hsa-miR-552-3p, hsa-miR-1200, hsa-miR-6808-5p, hsa-miR-302b-3p, hsa-miR-661, hsa-miR-4427, hsa-miR-3942-3p, hsa-miR-6861-5p, hsa-miR-5692a, hsa-miR-381-3p, hsa-miR-619-5p,
hsa-miR-6511a-5p, hsa-miR-93-5p, hsa-miR-4678, hsa-miR-2682-5p, hsa-miR-3910, hsa-miR-3924, hsa-miR-17-5p, hsa-miR-5706, hsa-miR-2355-3p, hsa-miR-1827, hsa-miR-302a-3p, hsa-miR-3194-3p, hsa-miR-583, hsa-miR-20a-5p, hsa-miR-937-5p, hsa-miR-6769b-3p, hsa-miR-548aj-5p, hsa-miR-212-3p, hsa-miR-6731-5p, hsa-miR-6881-3p, hsa-miR-3133, hsa-miR-4491, hsa-miR-4727-3p, hsa-miR-9500, hsa-miR-4640-5p,
hsa-miR-6870-5p, hsa-miR-5702, hsa-miR-6787-3p, hsa-miR-2116-3p, hsa-miR-4487, hsa-miR-4676-5p, hsa-miR-27a-5p, hsa-miR-574-5p, hsa-miR-373-3p, hsa-miR-30a-3p, hsa-miR-6128, hsa-miR-466, hsa-miR-452-3p, hsa-miR-4639-3p, hsa-miR-3160-3p, hsa-miR-4782-5p, hsa-miR-203a-5p, hsa-miR-6811-5p, hsa-miR-5186, hsa-miR-7111-5p, hsa-miR-365b-3p, hsa-miR-6727-3p, hsa-miR-548ah-5p, hsa-miR-6512-3p, hsa-miR-4663,
hsa-miR-6734-5p, hsa-miR-8085, hsa-miR-5100, hsa-miR-7113-5p, hsa-miR-887-5p, hsa-miR-3927-3p, hsa-miR-548p, hsa-miR-6833-5p, hsa-miR-628-5p, hsa-miR-1226-5p, hsa-miR-106a-5p, hsa-miR-4254, hsa-miR-132-3p, hsa-miR-1270, hsa-miR-650, hsa-miR-3662, hsa-miR-6876-5p, hsa-miR-3689d, hsa-miR-92a-3p, hsa-miR-5694, hsa-miR-499a-3p, hsa-miR-6875-5p, hsa-miR-6077, hsa-miR-302e, hsa-miR-19a-3p,
hsa-miR-548h-3p, hsa-miR-302d-3p, hsa-miR-216b-5p, hsa-miR-4762-5p, hsa-let-7f-5p, hsa-miR-552-5p, hsa-miR-510-5p, hsa-miR-519b-3p, hsa-miR-5188, hsa-miR-8485, hsa-miR-431-5p, hsa-miR-544b, hsa-miR-6893-5p, hsa-miR-6814-5p, hsa-miR-24-3p, hsa-miR-3126-5p, hsa-miR-6826-3p, hsa-let-7b-5p, hsa-miR-5011-5p, hsa-miR-302c-3p, hsa-miR-4270, hsa-miR-16-5p, hsa-miR-4643, hsa-miR-145-5p, hsa-miR-548bb-3p,
hsa-miR-4723-3p, hsa-miR-455-5p, hsa-miR-519d-3p, hsa-miR-1184, hsa-miR-3689b-3p, hsa-miR-1252-3p, hsa-miR-6753-5p, hsa-miR-4657, hsa-miR-516b-5p, hsa-miR-15a-5p, hsa-miR-3175, hsa-miR-6130, hsa-miR-6887-5p, hsa-miR-6795-5p, hsa-miR-6788-5p, hsa-miR-665, hsa-miR-4252, hsa-miR-4713-3p, hsa-miR-5690, hsa-miR-4423-3p, hsa-miR-136-3p, hsa-miR-1272, hsa-miR-551b-5p, hsa-miR-6750-3p, hsa-miR-520c-3p,
hsa-miR-607, hsa-miR-597-3p, hsa-miR-185-5p, hsa-miR-505-3p, hsa-miR-3158-3p, hsa-miR-6851-5p, hsa-miR-545-5p, hsa-miR-4691-5p, hsa-miR-101-3p, hsa-miR-4531, hsa-miR-1321, hsa-miR-1304-3p, hsa-miR-484, hsa-miR-646, hsa-miR-6074, hsa-let-7d-5p, hsa-miR-499b-3p, hsa-miR-98-3p, hsa-miR-30b-5p, hsa-miR-6834-5p, hsa-miR-4667-3p, hsa-miR-329-3p, hsa-miR-6165, hsa-miR-25-5p, hsa-miR-340-5p,
hsa-miR-4524b-5p, hsa-miR-511-3p, hsa-miR-3667-5p, hsa-miR-3185, hsa-miR-6817-3p, hsa-miR-4781-3p, hsa-miR-3132, hsa-miR-545-3p, hsa-miR-1224-3p, hsa-miR-548g-5p, hsa-miR-4308, hsa-miR-6127, hsa-miR-6083, hsa-miR-193b-3p, hsa-miR-892c-5p, hsa-miR-548au-3p, hsa-miR-6086, hsa-miR-6807-5p, hsa-miR-3909, hsa-miR-503-5p, hsa-miR-15b-5p, hsa-miR-889-3p, hsa-let-7a-5p, hsa-miR-122-3p, hsa-miR-3161,
hsa-miR-615-3p, hsa-miR-4662a-5p, hsa-miR-190a-3p, hsa-miR-569, hsa-miR-4789-3p, hsa-miR-627-3p, hsa-miR-4714-3p, hsa-miR-939-3p, hsa-miR-6749-3p, hsa-miR-506-3p, hsa-miR-4458, hsa-miR-5579-3p, hsa-miR-4768-3p, hsa-miR-6754-5p, hsa-miR-4306, hsa-miR-520a-3p, hsa-miR-4723-5p, hsa-miR-4796-3p, hsa-miR-3663-3p, hsa-miR-381-5p, hsa-miR-5589-5p, hsa-miR-3672, hsa-miR-520d-3p, hsa-miR-660-3p, hsa-let-7f-1-3p,
hsa-miR-6506-5p, hsa-miR-142-5p, hsa-miR-6828-5p, hsa-miR-6883-5p, hsa-miR-548aj-3p, hsa-miR-6785-5p, hsa-miR-2276-5p, hsa-miR-130b-5p, hsa-miR-548f-5p, hsa-miR-3671, hsa-miR-4538, hsa-miR-455-3p, hsa-miR-367-5p, hsa-miR-1286, hsa-miR-6734-3p, hsa-miR-4510, hsa-miR-30e-3p, hsa-miR-3975, hsa-miR-377-5p, hsa-miR-6129, hsa-miR-6791-5p, hsa-miR-4469, hsa-miR-4795-3p, hsa-miR-3202, hsa-miR-4793-3p,
hsa-miR-6845-3p, hsa-miR-452-5p, hsa-miR-4713-5p, hsa-miR-33a-5p, hsa-miR-4280, hsa-miR-4708-3p, hsa-miR-146b-5p, hsa-miR-6805-3p, hsa-miR-4797-5p, hsa-miR-3714, hsa-miR-744-3p, hsa-miR-4524b-3p, hsa-miR-362-3p, hsa-miR-3612, hsa-miR-580-3p, hsa-miR-599, hsa-miR-676-3p, hsa-miR-590-3p, hsa-miR-8065, hsa-miR-6856-5p, hsa-miR-6795-3p, hsa-miR-548z, hsa-miR-30d-3p, hsa-miR-5700, hsa-miR-1299,
hsa-miR-6511b-5p, hsa-miR-6791-3p, hsa-miR-873-5p, hsa-miR-153-5p, hsa-miR-5093, hsa-miR-4740-3p, hsa-miR-6806-5p, hsa-miR-4500, hsa-miR-30a-5p, hsa-miR-4279, hsa-miR-130b-3p, hsa-miR-4536-5p, hsa-miR-629-3p, hsa-miR-222-5p, hsa-miR-6864-3p, hsa-miR-488-3p, hsa-miR-4683, hsa-miR-4446-3p, hsa-miR-6500-3p, hsa-miR-548am-3p, hsa-miR-1273h-5p, hsa-miR-195-5p, hsa-miR-1910-3p, hsa-miR-3121-5p, hsa-miR-5089-5p,
hsa-miR-361-5p, hsa-miR-106b-5p, hsa-miR-3183, hsa-miR-155-5p, hsa-miR-4294, hsa-miR-4644, hsa-miR-1276, hsa-miR-6799-5p, hsa-miR-6797-3p, hsa-miR-892c-3p, hsa-miR-4524a-5p, hsa-miR-34b-5p, hsa-miR-4533, hsa-miR-890, hsa-miR-944, hsa-miR-4722-3p, hsa-miR-8057, hsa-miR-4424, hsa-miR-1296-3p, hsa-miR-6890-3p, hsa-miR-335-3p, hsa-miR-4666a-3p, hsa-miR-30c-5p, hsa-miR-5571-5p, hsa-miR-6887-3p,
hsa-miR-5703, hsa-miR-30e-5p, hsa-miR-3149, hsa-miR-558, hsa-miR-556-3p, hsa-miR-376a-2-5p, hsa-miR-6758-5p, hsa-miR-4756-5p, hsa-miR-4476, hsa-miR-150-5p, hsa-miR-25-3p, hsa-miR-4722-5p, hsa-miR-30d-5p, hsa-miR-19b-3p, hsa-miR-4646-3p, hsa-miR-297, hsa-miR-197-3p, hsa-miR-4695-5p, hsa-miR-144-3p, hsa-miR-6780a-5p, hsa-miR-34a-5p, hsa-miR-7106-5p, hsa-miR-6849-3p, hsa-miR-6809-5p, hsa-miR-129-5p,
hsa-miR-620, hsa-miR-20b-5p, hsa-miR-6852-3p, hsa-miR-4739, hsa-miR-6736-3p, hsa-miR-6829-3p, hsa-miR-449c-5p, hsa-miR-3646, hsa-miR-3978, hsa-miR-320a-3p, hsa-miR-6779-5p, hsa-miR-512-3p, hsa-let-7a-3p, hsa-miR-149-3p, hsa-miR-202-3p, hsa-miR-548j-3p, hsa-let-7i-5p, hsa-miR-6134, hsa-miR-126-5p, hsa-miR-3180-5p, hsa-miR-6780a-3p, hsa-miR-219b-3p, hsa-miR-548ac, hsa-miR-4682, hsa-miR-3156-5p,
hsa-miR-375-3p, hsa-miR-4650-5p, hsa-miR-6840-3p, hsa-miR-29a-5p, hsa-miR-223-5p, hsa-miR-4314, hsa-miR-1267, hsa-miR-548ae-3p, hsa-miR-8066, hsa-let-7c-5p, hsa-miR-548aq-3p, hsa-miR-449a, hsa-miR-485-5p, hsa-miR-142-3p, hsa-miR-6867-5p, hsa-miR-3689a-3p, hsa-miR-4731-5p, hsa-miR-7847-3p, hsa-miR-3664-3p, hsa-miR-4766-5p, hsa-miR-3680-5p, hsa-miR-5088-5p, hsa-miR-7977, hsa-miR-548ah-3p, hsa-miR-365a-3p,
hsa-miR-424-5p, hsa-miR-6869-5p, hsa-miR-124-3p, hsa-miR-575, hsa-miR-4267, hsa-miR-7110-3p, hsa-miR-6516-5p, hsa-miR-4537, hsa-miR-5584-3p, hsa-miR-206, hsa-miR-203a-3p, hsa-miR-4478, hsa-let-7b-3p, hsa-miR-495-5p, hsa-miR-497-5p, hsa-miR-3190-3p, hsa-miR-6720-5p, hsa-miR-766-5p, hsa-miR-1229-5p, hsa-miR-4292, hsa-miR-1236-3p, hsa-miR-372-3p, hsa-miR-508-5p, hsa-miR-4441, hsa-miR-548x-5p,
hsa-miR-3929, hsa-miR-6867-3p, hsa-miR-1260b, hsa-miR-7158-5p, hsa-miR-1257, hsa-miR-4516, hsa-miR-7-5p, hsa-miR-6880-5p, hsa-miR-6778-3p, hsa-miR-7111-3p, hsa-miR-3609, hsa-miR-506-5p, hsa-miR-7161-3p, hsa-miR-1260a, hsa-miR-374a-3p, hsa-miR-5691, hsa-miR-5680, hsa-miR-4728-5p, hsa-miR-21-5p, hsa-miR-3925-3p, hsa-miR-7151-3p, hsa-miR-5094, hsa-miR-216a-5p, hsa-miR-670-3p, hsa-miR-766-3p,
hsa-miR-612, hsa-miR-6838-5p, hsa-miR-5189-5p, hsa-miR-98-5p, hsa-miR-6776-5p, hsa-miR-3689c, hsa-miR-302f, hsa-miR-1285-3p, hsa-miR-4453, hsa-miR-596, hsa-miR-30b-3p, hsa-miR-6873-3p, hsa-miR-4763-5p, hsa-miR-382-5p, hsa-miR-8055, hsa-miR-520b-3p, hsa-miR-4257, hsa-miR-6076, hsa-miR-2467-3p, hsa-miR-196a-3p, hsa-miR-6858-3p, hsa-miR-1179, hsa-miR-519a-3p, hsa-let-7g-5p, hsa-miR-15b-3p,
hsa-miR-3187-5p, hsa-let-7e-5p, hsa-miR-548d-3p, hsa-miR-4423-5p, hsa-miR-6831-5p, hsa-miR-100-5p, hsa-miR-6499-3p, hsa-miR-512-5p, hsa-miR-6504-3p, hsa-miR-6794-3p, hsa-miR-4477a, hsa-miR-548x-3p, hsa-miR-6860, hsa-miR-197-5p, hsa-miR-6133, hsa-miR-152-5p, hsa-miR-924, hsa-miR-561-3p, hsa-miR-4468, hsa-miR-875-3p, hsa-miR-4434, hsa-miR-182-3p, hsa-miR-4324, hsa-miR-30c-1-3p, hsa-miR-3613-3p,
hsa-miR-676-5p, hsa-miR-374b-3p, hsa-miR-4433a-3p, hsa-miR-7703, hsa-miR-30c-2-3p, hsa-miR-6884-5p, hsa-miR-6079

microRNA set: membrane fusion (GO:0061025)
